Organism: Arabidopsis thaliana
Source: Gene Ontology annotations
Aspect: biological process
Evidence codes: IBA biological aspect of ancestor; IEA electronic annotation; IGI genetic interaction

Genes annotated directly (5):
- AT4G26483: involved in, IEA
- NAS1: involved in, IEA; IBA
- NAS2: involved in, IEA; IBA
- NAS3: involved in, IEA; IBA
- NAS4: acts upstream of or within, IGI with NAS3, NAS1, NAS2 PMID:19304929 | involved in, IEA; IBA

GO term: nicotianamine biosynthetic process
The chemical reactions and pathways resulting in the formation of nicotianamine.
Identifier: GO:0030418
Synonyms: nicotianamine anabolism; nicotianamine biosynthesis; nicotianamine formation; nicotianamine synthesis
Parent terms: is a amino acid biosynthetic process; is a biogenic amine biosynthetic process; is a tricarboxylic acid biosynthetic process
